competitive fitness: decreased (part 17 of 27)
Saccharomyces cerevisiae S288C, Saccharomyces Genome Database phenotype annotations

The ability of a mutant strain to grow or survive under conditions of direct competition with wild type or other mutants.

Child terms with annotated genes: competitive fitness: decreased (ethanol) (1102); competitive fitness: decreased (nystatin) (126); competitive fitness: decreased (sodium chloride) (94); competitive fitness: decreased (galactose) (20); competitive fitness: decreased (glucitol) (15)

Genes whose perturbation gives this phenotype, continued:
- RMD8: null, systematic mutation set, alkaline conditions (pH 8) PMID:12140549; null, competitive growth, minimal medium, Relative fitness score: 0.991 PMID:18622397; null, homozygous diploid, competitive growth, YPD PMID:23103169; 4 more
- RMD9: null, homozygous diploid, competitive growth, YPD, Relative fitness score: 0.963 PMID:15716499; null, homozygous diploid, competitive growth, YPD (16 h) PMID:16738548; null, homozygous diploid, competitive growth, YPD PMID:23103169; 3 more
- RME1: null, competitive growth, minimal medium, Relative fitness score: 0.986 PMID:18622397
- RMI1: null, homozygous diploid, competitive growth, YPD, Relative fitness score: 0.952 PMID:15716499; null, competitive growth, minimal medium, Relative fitness score: 0.941 PMID:18622397
- RML2: null, homozygous diploid, competitive growth, YPD, Relative fitness score: 0.808 PMID:15716499; null, homozygous diploid, competitive growth, YPD (16 h) PMID:16738548; null, homozygous diploid, competitive growth, YPD PMID:23103169; 3 more
- RMP1: reduction of function, competitive growth, minimal medium, Relative fitness score: 0.970 PMID:18622397
- RMR1: null, systematic mutation set, synthetic medium (minimal +his/leu/ura medium) PMID:12140549; null, competitive growth, minimal medium, Relative fitness score: 0.993 PMID:18622397; null, homozygous diploid, competitive growth, YPD PMID:23103169; 3 more
- RMT2: null, competitive growth, minimal medium, Relative fitness score: 0.997 PMID:18622397
- RNA1: reduction of function, competitive growth, minimal medium, Relative fitness score: 0.991 PMID:18622397
- RNA14: null, heterozygous diploid, competitive growth, YPD, Relative fitness score: 0.935 PMID:15716499; reduction of function, competitive growth, minimal medium, Relative fitness score: 0.993 PMID:18622397
- RNA15: reduction of function, competitive growth, minimal medium, Relative fitness score: 0.994 PMID:18622397
- RNH1: null, competitive growth, minimal medium, Relative fitness score: 0.998 PMID:18622397
- RNH201: null, competitive growth, minimal medium, Relative fitness score: 0.99 PMID:18622397
- RNH202: null, competitive growth, minimal medium, Relative fitness score: 0.987 PMID:18622397
- RNH70: null, systematic mutation set, alkaline conditions (pH 8) PMID:12140549; null, competitive growth, minimal medium, Relative fitness score: 0.996 PMID:18622397; overexpression, competitive growth, decreased abundance within the barFLEX overexpression collection arrayed after 20 generations of poo PMID:23050238; 1 more
- RNP1: null, competitive growth, minimal medium, Relative fitness score: 0.941 PMID:18622397
- RNR1: null, homozygous diploid, competitive growth, YPD, Relative fitness score: 0.927 PMID:15716499; overexpression, competitive growth, decreased abundance within the barFLEX overexpression collection arrayed after 20 generations of poo PMID:23050238
- RNR3: null, homozygous diploid, competitive growth, synthetic complete medium (SC) PMID:23103169
- RNR4: null, homozygous diploid, competitive growth, YPD, Relative fitness score: 0.91 PMID:15716499; null, homozygous diploid, competitive growth, YPD PMID:23103169; null, homozygous diploid, competitive growth, glycerol medium (YPG) PMID:23103169; 3 more
- RNT1: overexpression, competitive growth, decreased abundance within the barFLEX overexpression collection arrayed after 20 generations of poo PMID:23050238
- RNY1: null, competitive growth, minimal medium, Relative fitness score: 0.996 PMID:18622397; null, homozygous diploid, competitive growth, synthetic oak exudate medium (OAK) PMID:23103169
- ROD1: null, competitive growth, minimal medium, Relative fitness score: 0.99 PMID:18622397; null, homozygous diploid, competitive growth, synthetic complete medium (SC) PMID:23103169; null, homozygous diploid, competitive growth, synthetic oak exudate medium (OAK) PMID:23103169
- ROF1: overexpression, competitive growth, decreased abundance within the barFLEX overexpression collection arrayed after 20 generations of poo PMID:23050238
- ROG1 (putative lipase ROG1): null, competitive growth, minimal medium, Relative fitness score: 0.996 PMID:18622397; null, homozygous diploid, competitive growth, synthetic complete medium (SC) PMID:23103169; null, homozygous diploid, competitive growth, synthetic oak exudate medium (OAK) PMID:23103169
- ROG3: null, competitive growth, minimal medium, Relative fitness score: 0.997 PMID:18622397; null, homozygous diploid, competitive growth, synthetic complete medium (SC) PMID:23103169
- ROM1: null, competitive growth, minimal medium, Relative fitness score: 0.982 PMID:18622397; overexpression, competitive growth, decreased abundance within the barFLEX overexpression collection arrayed after 20 generations of poo PMID:23050238; null, homozygous diploid, competitive growth, synthetic oak exudate medium (OAK) PMID:23103169
- ROM2: null, homozygous diploid, competitive growth, YPD, Relative fitness score: 0.842 PMID:15716499; null, competitive growth, minimal medium, Relative fitness score: 0.828 PMID:18622397; overexpression, competitive growth, decreased abundance within the barFLEX overexpression collection arrayed after 20 generations of poo PMID:23050238; 5 more
- ROT2: null, competitive growth, minimal medium, Relative fitness score: 0.982 PMID:18622397; null, homozygous diploid, competitive growth, glycerol medium (YPG) PMID:23103169; null, homozygous diploid, competitive growth, rich medium (YPD) w/6% ethanol (ETH) PMID:23103169; 1 more
- ROX1: null, competitive growth, minimal medium, Relative fitness score: 0.971 PMID:18622397; null, homozygous diploid, competitive growth, synthetic complete medium (SC) PMID:23103169; null, homozygous diploid, competitive growth, synthetic oak exudate medium (OAK) PMID:23103169
- ROX3: null, homozygous diploid, competitive growth, YPD, Relative fitness score: 0.841 PMID:15716499; null, homozygous diploid, competitive growth, YPD PMID:23103169; null, homozygous diploid, competitive growth, glycerol medium (YPG) PMID:23103169; 3 more
- ROY1 (Roy1p): null, systematic mutation set, alkaline conditions (pH 8) PMID:12140549; null, competitive growth, minimal medium, Relative fitness score: 0.992 PMID:18622397; null, homozygous diploid, competitive growth, glycerol medium (YPG) PMID:23103169; 1 more
- RPA12: null, homozygous diploid, competitive growth, YPD, Relative fitness score: 0.844 PMID:15716499
- RPA14: null, systematic mutation set, synthetic medium (synthetic complete - trp medium) PMID:12140549; null, homozygous diploid, competitive growth, YPD, Relative fitness score: 0.918 PMID:15716499; null, homozygous diploid, competitive growth, YPD (16 h) PMID:16738548; 3 more
- RPA190: reduction of function, competitive growth, minimal medium, Relative fitness score: 0.998 PMID:18622397
- RPA34: null, homozygous diploid, competitive growth, YPD, Relative fitness score: 0.941 PMID:15716499; null, competitive growth, minimal medium, Relative fitness score: 0.889 PMID:18622397; null, homozygous diploid, competitive growth, rich medium (YPD) w/6% ethanol (ETH) PMID:23103169; 2 more
- RPA43: reduction of function, competitive growth, minimal medium, Relative fitness score: 0.874 PMID:18622397
- RPA49: null, homozygous diploid, competitive growth, YPD, Relative fitness score: 0.808 PMID:15716499; null, homozygous diploid, competitive growth, YPD PMID:23103169; null, homozygous diploid, competitive growth, glycerol medium (YPG) PMID:23103169; 3 more
- RPB11: reduction of function, competitive growth, minimal medium, Relative fitness score: 0.731 PMID:18622397
- RPB3: null, heterozygous diploid, competitive growth, YPD, Relative fitness score: 0.917 PMID:15716499; reduction of function, competitive growth, minimal medium, Relative fitness score: 0.861 PMID:18622397
- RPB4: null, heterozygous diploid, competitive growth, YPD, Relative fitness score: 0.95 PMID:15716499; null, homozygous diploid, competitive growth, YPD, Relative fitness score: 0.925 PMID:15716499; null, homozygous diploid, competitive growth, YPD PMID:23103169; 4 more
- RPB5: null, heterozygous diploid, competitive growth, YPD, Relative fitness score: 0.917 PMID:15716499; reduction of function, competitive growth, minimal medium, Relative fitness score: 0.847 PMID:18622397
- RPB7: null, heterozygous diploid, competitive growth, YPD, Relative fitness score: 0.94 PMID:15716499
- RPB8: null, heterozygous diploid, competitive growth, YPD, Relative fitness score: 0.877 PMID:15716499
- RPB9: null, homozygous diploid, competitive growth, YPD, Relative fitness score: 0.901 PMID:15716499; null, homozygous diploid, competitive growth, YPD PMID:23103169; null, homozygous diploid, competitive growth, glycerol medium (YPG) PMID:23103169; 3 more
- RPC10: null, heterozygous diploid, competitive growth, YPD, Relative fitness score: 0.844 PMID:15716499
- RPC11: reduction of function, competitive growth, minimal medium, Relative fitness score: 0.774 PMID:18622397
- RPC17: reduction of function, competitive growth, minimal medium, Relative fitness score: 0.777 PMID:18622397
- RPC19: reduction of function, competitive growth, minimal medium, Relative fitness score: 0.791 PMID:18622397
- RPC25: reduction of function, competitive growth, minimal medium, Relative fitness score: 0.606 PMID:18622397
- RPC31: reduction of function, competitive growth, minimal medium, Relative fitness score: 0.968 PMID:18622397
- RPC37: reduction of function, competitive growth, minimal medium, Relative fitness score: 0.995 PMID:18622397
- RPC40: reduction of function, competitive growth, minimal medium, Relative fitness score: 0.904 PMID:18622397
- RPE1: null, homozygous diploid, competitive growth, YPD, Relative fitness score: 0.92 PMID:15716499; null, competitive growth, minimal medium, Relative fitness score: 0.916 PMID:18622397; null, homozygous diploid, competitive growth, YPD PMID:23103169; 4 more
- RPF2: reduction of function, competitive growth, minimal medium, Relative fitness score: 0.954 PMID:18622397
- RPH1: null, competitive growth, minimal medium, Relative fitness score: 0.997 PMID:18622397; overexpression, competitive growth, decreased abundance within the barFLEX overexpression collection arrayed after 20 generations of poo PMID:23050238; null, homozygous diploid, competitive growth, YPD PMID:23103169; 3 more
- RPI1: overexpression, competitive growth, decreased abundance within the barFLEX overexpression collection arrayed after 20 generations of poo PMID:23050238; null, homozygous diploid, competitive growth, rich medium (YPD) w/6% ethanol (ETH) PMID:23103169
- RPL11B: null, homozygous diploid, competitive growth, YPD, Relative fitness score: 0.84 PMID:15716499; null, homozygous diploid, competitive growth, YPD (16 h) PMID:16738548; null, competitive growth, minimal medium, Relative fitness score: 0.865 PMID:18622397; 5 more
- RPL12A: null, heterozygous diploid, competitive growth, YPD, Relative fitness score: 0.95 PMID:15716499; null, homozygous diploid, competitive growth, YPD, Relative fitness score: 0.846 PMID:15716499; null, homozygous diploid, competitive growth, YPD (16 h) PMID:16738548; 5 more
- RPL12B: null, heterozygous diploid, competitive growth, YPD, Relative fitness score: 0.848 PMID:15716499; null, homozygous diploid, competitive growth, YPD, Relative fitness score: 0.854 PMID:15716499; null, homozygous diploid, competitive growth, YPD PMID:23103169; 4 more
- RPL13A: null, heterozygous diploid, competitive growth, YPD, Relative fitness score: 0.957 PMID:15716499; null, homozygous diploid, competitive growth, YPD, Relative fitness score: 0.852 PMID:15716499; null, homozygous diploid, competitive growth, YPD (16 h) PMID:16738548; 6 more
- RPL13B: null, heterozygous diploid, competitive growth, YPD, Relative fitness score: 0.847 PMID:15716499; null, homozygous diploid, competitive growth, YPD, Relative fitness score: 0.804 PMID:15716499; null, homozygous diploid, competitive growth, YPD PMID:23103169; 4 more
- RPL14A: null, heterozygous diploid, competitive growth, YPD, Relative fitness score: 0.883 PMID:15716499; null, homozygous diploid, competitive growth, YPD, Relative fitness score: 0.796 PMID:15716499; null, competitive growth, minimal medium, Relative fitness score: 0.909 PMID:18622397; 5 more
- RPL15B (60S ribosomal protein eL15 RPL15B): null, competitive growth, minimal medium, Relative fitness score: 0.996 PMID:18622397; null, homozygous diploid, competitive growth, YPD PMID:23103169; null, homozygous diploid, competitive growth, glycerol medium (YPG) PMID:23103169; 2 more
- RPL16A: null, homozygous diploid, competitive growth, YPD, Relative fitness score: 0.929 PMID:15716499; null, homozygous diploid, competitive growth, YPD (16 h) PMID:16738548; null, competitive growth, minimal medium, Relative fitness score: 0.896 PMID:18622397; 2 more
- RPL16B: null, heterozygous diploid, competitive growth, YPD, Relative fitness score: 0.887 PMID:15716499; null, homozygous diploid, competitive growth, YPD, Relative fitness score: 0.84 PMID:15716499; null, homozygous diploid, competitive growth, YPD (16 h) PMID:16738548; 6 more
- RPL17A: null, heterozygous diploid, competitive growth, YPD, Relative fitness score: 0.866 PMID:15716499
- RPL17B: null, homozygous diploid, competitive growth, YPD, Relative fitness score: 0.913 PMID:15716499; null, homozygous diploid, competitive growth, YPD (16 h) PMID:16738548; null, homozygous diploid, competitive growth, YPD PMID:23103169; 4 more
- RPL18A: null, heterozygous diploid, competitive growth, YPD, Relative fitness score: 0.865 PMID:15716499
- RPL18B: null, competitive growth, minimal medium, Relative fitness score: 0.983 PMID:18622397
- RPL19A: null, heterozygous diploid, competitive growth, YPD, Relative fitness score: 0.958 PMID:15716499; null, homozygous diploid, competitive growth, YPD, Relative fitness score: 0.872 PMID:15716499; null, homozygous diploid, competitive growth, YPD (16 h) PMID:16738548; 7 more
- RPL19B: null, heterozygous diploid, competitive growth, YPD, Relative fitness score: 0.947 PMID:15716499; null, homozygous diploid, competitive growth, YPD, Relative fitness score: 0.927 PMID:15716499; null, homozygous diploid, competitive growth, YPD (16 h) PMID:16738548; 5 more
- RPL1A: null, homozygous diploid, competitive growth, synthetic oak exudate medium (OAK) PMID:23103169
- RPL1B: null, homozygous diploid, competitive growth, YPD, Relative fitness score: 0.88 PMID:15716499; null, homozygous diploid, competitive growth, YPD PMID:23103169; null, homozygous diploid, competitive growth, glycerol medium (YPG) PMID:23103169; 3 more
- RPL20A: null, heterozygous diploid, competitive growth, YPD, Relative fitness score: 0.912 PMID:15716499; null, homozygous diploid, competitive growth, YPD, Relative fitness score: 0.916 PMID:15716499; null, homozygous diploid, competitive growth, YPD (16 h) PMID:16738548; 4 more
- RPL20B: null, heterozygous diploid, competitive growth, YPD, Relative fitness score: 0.923 PMID:15716499; null, homozygous diploid, competitive growth, YPD, Relative fitness score: 0.878 PMID:15716499; null, competitive growth, minimal medium, Relative fitness score: 0.677 PMID:18622397; 4 more
- RPL21A (60S ribosomal protein eL21 RPL21A): null, heterozygous diploid, competitive growth, YPD, Relative fitness score: 0.909 PMID:15716499; null, homozygous diploid, competitive growth, YPD, Relative fitness score: 0.829 PMID:15716499; null, homozygous diploid, competitive growth, YPD PMID:23103169; 5 more
- RPL21B: null, competitive growth, minimal medium, Relative fitness score: 0.864 PMID:18622397; null, competitive growth PMID:21191185; null, homozygous diploid, competitive growth, YPD PMID:23103169; 4 more
- RPL22A (60S ribosomal protein eL22 RPL22A): null, heterozygous diploid, competitive growth, YPD, Relative fitness score: 0.897 PMID:15716499; null, homozygous diploid, competitive growth, YPD, Relative fitness score: 0.732 PMID:15716499; null, competitive growth, minimal medium, Relative fitness score: 0.967 PMID:18622397; 5 more
- RPL23A: null, homozygous diploid, competitive growth, YPD, Relative fitness score: 0.923 PMID:15716499; null, homozygous diploid, competitive growth, YPD (16 h) PMID:16738548; null, competitive growth, minimal medium, Relative fitness score: 0.881 PMID:18622397; 5 more
- RPL23B (60S ribosomal protein uL14 RPL23B): null, heterozygous diploid, competitive growth, YPD, Relative fitness score: 0.923 PMID:15716499; null, homozygous diploid, competitive growth, YPD, Relative fitness score: 0.925 PMID:15716499; null, homozygous diploid, competitive growth, YPD (16 h) PMID:16738548; 6 more
- RPL24A: null, heterozygous diploid, competitive growth, YPD, Relative fitness score: 0.969 PMID:15716499; null, homozygous diploid, competitive growth, YPD, Relative fitness score: 0.889 PMID:15716499; null, homozygous diploid, competitive growth, YPD (16 h) PMID:16738548; 7 more
- RPL24B: null, heterozygous diploid, competitive growth, YPD, Relative fitness score: 0.971 PMID:15716499; null, homozygous diploid, competitive growth, YPD, Relative fitness score: 0.917 PMID:15716499; null, homozygous diploid, competitive growth, YPD (16 h) PMID:16738548; 6 more
- RPL25: null, heterozygous diploid, competitive growth, YPD, Relative fitness score: 0.818 PMID:15716499
- RPL26A: null, competitive growth, minimal medium, Relative fitness score: 0.939 PMID:18622397; null, homozygous diploid, competitive growth, YPD PMID:23103169; null, homozygous diploid, competitive growth, synthetic complete medium (SC) PMID:23103169
- RPL26B (60S ribosomal protein uL24 RPL26B): null, heterozygous diploid, competitive growth, YPD, Relative fitness score: 0.977 PMID:15716499; null, homozygous diploid, competitive growth, YPD, Relative fitness score: 0.953 PMID:15716499; null, homozygous diploid, competitive growth, YPD (16 h) PMID:16738548; 5 more
- RPL27A: null, heterozygous diploid, competitive growth, YPD, Relative fitness score: 0.85 PMID:15716499; null, homozygous diploid, competitive growth, YPD, Relative fitness score: 0.794 PMID:15716499; null, homozygous diploid, competitive growth, YPD PMID:23103169; 4 more
- RPL27B: null, heterozygous diploid, competitive growth, YPD, Relative fitness score: 0.955 PMID:15716499; null, homozygous diploid, competitive growth, YPD, Relative fitness score: 0.903 PMID:15716499; null, homozygous diploid, competitive growth, YPD (16 h) PMID:16738548; 1 more
- RPL29: null, homozygous diploid, competitive growth, YPD, Relative fitness score: 0.922 PMID:15716499; null, homozygous diploid, competitive growth, YPD (16 h) PMID:16738548; null, competitive growth, minimal medium, Relative fitness score: 0.864 PMID:18622397; 7 more
- RPL2A: null, homozygous diploid, competitive growth, YPD, Relative fitness score: 0.912 PMID:15716499; null, homozygous diploid, competitive growth, YPD (16 h) PMID:16738548; null, competitive growth, minimal medium, Relative fitness score: 0.922 PMID:18622397; 4 more
- RPL2B: null, heterozygous diploid, competitive growth, YPD, Relative fitness score: 0.943 PMID:15716499; null, homozygous diploid, competitive growth, YPD, Relative fitness score: 0.96 PMID:15716499; null, homozygous diploid, competitive growth, YPD PMID:23103169; 5 more
- RPL30: null, heterozygous diploid, competitive growth, YPD, Relative fitness score: 0.907 PMID:15716499
- RPL31A: null, heterozygous diploid, competitive growth, YPD, Relative fitness score: 0.861 PMID:15716499; null, homozygous diploid, competitive growth, YPD, Relative fitness score: 0.895 PMID:15716499; null, competitive growth PMID:21191185; 5 more
- RPL31B: null, homozygous diploid, competitive growth, YPD, Relative fitness score: 0.939 PMID:15716499; null, homozygous diploid, competitive growth, YPD (16 h) PMID:16738548; null, competitive growth, minimal medium, Relative fitness score: 0.971 PMID:18622397
- RPL32: reduction of function, competitive growth, minimal medium, Relative fitness score: 0.906 PMID:18622397
- RPL33A: null, heterozygous diploid, competitive growth, YPD, Relative fitness score: 0.812 PMID:15716499; reduction of function, competitive growth, minimal medium, Relative fitness score: 0.850 PMID:18622397
- RPL33B (60S ribosomal protein eL33 RPL33B): null, homozygous diploid, competitive growth, YPD, Relative fitness score: 0.929 PMID:15716499; null, homozygous diploid, competitive growth, YPD (16 h) PMID:16738548; null, competitive growth, minimal medium, Relative fitness score: 0.954 PMID:18622397; 4 more
- RPL34A: null, heterozygous diploid, competitive growth, YPD, Relative fitness score: 0.948 PMID:15716499; null, homozygous diploid, competitive growth, YPD, Relative fitness score: 0.775 PMID:15716499; null, homozygous diploid, competitive growth, YPD (16 h) PMID:16738548; 3 more
- RPL34B: null, systematic mutation set, synthetic complete medium (SC) PMID:12140549; null, systematic mutation set, synthetic medium (synthetic complete - lys medium) PMID:12140549; null, systematic mutation set, synthetic medium (synthetic complete - trp medium) PMID:12140549; 9 more
- RPL35A: null, heterozygous diploid, competitive growth, YPD, Relative fitness score: 0.886 PMID:15716499; null, homozygous diploid, competitive growth, YPD, Relative fitness score: 0.822 PMID:15716499; null, competitive growth, minimal medium, Relative fitness score: 0.993 PMID:18622397; 5 more
- RPL35B: null, heterozygous diploid, competitive growth, YPD, Relative fitness score: 0.966 PMID:15716499; null, homozygous diploid, competitive growth, YPD, Relative fitness score: 0.878 PMID:15716499; null, homozygous diploid, competitive growth, YPD (16 h) PMID:16738548; 4 more
- RPL36A (60S ribosomal protein eL36 RPL36A): null, homozygous diploid, competitive growth, YPD, Relative fitness score: 0.879 PMID:15716499; null, homozygous diploid, competitive growth, YPD (16 h) PMID:16738548; null, competitive growth, minimal medium, Relative fitness score: 0.936 PMID:18622397; 5 more
- RPL37A (60S ribosomal protein eL37 RPL37A): null, heterozygous diploid, competitive growth, YPD, Relative fitness score: 0.965 PMID:15716499; null, homozygous diploid, competitive growth, YPD, Relative fitness score: 0.802 PMID:15716499; null, competitive growth, minimal medium, Relative fitness score: 0.731 PMID:18622397; 5 more
- RPL37B: null, homozygous diploid, competitive growth, YPD, Relative fitness score: 0.869 PMID:15716499; null, homozygous diploid, competitive growth, YPD (16 h) PMID:16738548; null, competitive growth, minimal medium, Relative fitness score: 0.862 PMID:18622397; 6 more
- RPL38: null, competitive growth, minimal medium, Relative fitness score: 0.966 PMID:18622397; null, homozygous diploid, competitive growth, rich medium (YPD) w/6% ethanol (ETH) PMID:23103169; null, homozygous diploid, competitive growth, synthetic complete medium (SC) PMID:23103169; 1 more
- RPL39 (60S ribosomal protein eL39 RPL39): null, heterozygous diploid, competitive growth, YPD, Relative fitness score: 0.84 PMID:15716499; null, homozygous diploid, competitive growth, YPD, Relative fitness score: 0.812 PMID:15716499; null, homozygous diploid, competitive growth, YPD PMID:23103169; 5 more
- RPL40A: null, heterozygous diploid, competitive growth, YPD, Relative fitness score: 0.904 PMID:15716499; null, homozygous diploid, competitive growth, YPD, Relative fitness score: 0.965 PMID:15716499; null, homozygous diploid, competitive growth, YPD (16 h) PMID:16738548; 5 more
- RPL40B: null, heterozygous diploid, competitive growth, YPD, Relative fitness score: 0.943 PMID:15716499; null, homozygous diploid, competitive growth, YPD, Relative fitness score: 0.946 PMID:15716499; null, competitive growth, minimal medium, Relative fitness score: 0.937 PMID:18622397; 1 more
- RPL41A: null, competitive growth, minimal medium, Relative fitness score: 0.929 PMID:18622397
- RPL41B (60S ribosomal protein eL41 RPL41B): null, competitive growth, minimal medium, Relative fitness score: 0.925 PMID:18622397
- RPL42A: null, competitive growth, minimal medium, Relative fitness score: 0.921 PMID:18622397; reduction of function, competitive growth, minimal medium, Relative fitness score: 0.824 PMID:18622397
- RPL43A: null, heterozygous diploid, competitive growth, YPD, Relative fitness score: 0.967 PMID:15716499; null, homozygous diploid, competitive growth, YPD, Relative fitness score: 0.858 PMID:15716499; null, competitive growth, minimal medium, Relative fitness score: 0.763 PMID:18622397; 5 more
- RPL43B: null, homozygous diploid, competitive growth, YPD, Relative fitness score: 0.968 PMID:15716499; null, competitive growth, minimal medium, Relative fitness score: 0.9 PMID:18622397; null, competitive growth PMID:21191185; 3 more
- RPL4A: null, homozygous diploid, competitive growth, YPD, Relative fitness score: 0.913 PMID:15716499; null, homozygous diploid, competitive growth, YPD (16 h) PMID:16738548; null, competitive growth, minimal medium, Relative fitness score: 0.915 PMID:18622397; 4 more
- RPL5: null, heterozygous diploid, competitive growth, YPD, Relative fitness score: 0.892 PMID:15716499
- RPL6A: null, heterozygous diploid, competitive growth, YPD, Relative fitness score: 0.921 PMID:15716499; null, homozygous diploid, competitive growth, YPD, Relative fitness score: 0.842 PMID:15716499; null, homozygous diploid, competitive growth, YPD (16 h) PMID:16738548; 5 more
- RPL6B: null, heterozygous diploid, competitive growth, YPD, Relative fitness score: 0.95 PMID:15716499; null, homozygous diploid, competitive growth, YPD, Relative fitness score: 0.836 PMID:15716499; null, homozygous diploid, competitive growth, YPD (16 h) PMID:16738548; 6 more
- RPL7A (60S ribosomal protein uL30 RPL7A): null, homozygous diploid, competitive growth, YPD, Relative fitness score: 0.769 PMID:15716499; null, competitive growth PMID:21191185; null, homozygous diploid, competitive growth, YPD PMID:23103169; 4 more
- RPL7B: null, competitive growth, minimal medium, Relative fitness score: 0.994 PMID:18622397
- RPL8A: null, homozygous diploid, competitive growth, YPD, Relative fitness score: 0.888 PMID:15716499; null, homozygous diploid, competitive growth, YPD (16 h) PMID:16738548; null, competitive growth, minimal medium, Relative fitness score: 0.796 PMID:18622397; 5 more
- RPL8B: null, homozygous diploid, competitive growth, YPD, Relative fitness score: 0.889 PMID:15716499; null, homozygous diploid, competitive growth, YPD (16 h) PMID:16738548; null, competitive growth, minimal medium, Relative fitness score: 0.916 PMID:18622397; 4 more
- RPL9A: null, homozygous diploid, competitive growth, YPD, Relative fitness score: 0.888 PMID:15716499; null, homozygous diploid, competitive growth, YPD (16 h) PMID:16738548; null, competitive growth, minimal medium, Relative fitness score: 0.839 PMID:18622397; 6 more
- RPL9B (60S ribosomal protein uL6 RPL9B): null, homozygous diploid, competitive growth, YPD, Relative fitness score: 0.923 PMID:15716499; null, homozygous diploid, competitive growth, YPD (16 h) PMID:16738548; null, competitive growth, minimal medium, Relative fitness score: 0.912 PMID:18622397; 4 more
- RPN10: null, homozygous diploid, competitive growth, YPD, Relative fitness score: 0.911 PMID:15716499; null, homozygous diploid, competitive growth, YPD (16 h) PMID:16738548; null, competitive growth, minimal medium, Relative fitness score: 0.9 PMID:18622397; 3 more
- RPN11: null, heterozygous diploid, competitive growth, YPD, Relative fitness score: 0.971 PMID:15716499
- RPN13: null, competitive growth, minimal medium, Relative fitness score: 0.981 PMID:18622397
- RPN3: reduction of function, competitive growth, minimal medium, Relative fitness score: 0.999 PMID:18622397
- RPN4: null, homozygous diploid, competitive growth, YPD, Relative fitness score: 0.884 PMID:15716499; null, homozygous diploid, competitive growth, YPD (16 h) PMID:16738548; null, competitive growth, minimal medium, Relative fitness score: 0.833 PMID:18622397; 3 more
- RPN6: null, competitive growth, minimal medium, Relative fitness score: 0.941 PMID:18622397; reduction of function, competitive growth, minimal medium, Relative fitness score: 0.985 PMID:18622397
- RPN8: reduction of function, competitive growth, minimal medium, Relative fitness score: 0.986 PMID:18622397
- RPO26 (DNA-directed RNA polymerase core subunit RPO26): null, heterozygous diploid, competitive growth, YPD, Relative fitness score: 0.893 PMID:15716499
- RPO41: null, homozygous diploid, competitive growth, YPD, Relative fitness score: 0.845 PMID:15716499; null, competitive growth, minimal medium, Relative fitness score: 0.65 PMID:18622397; overexpression, competitive growth, decreased abundance within the barFLEX overexpression collection arrayed after 20 generations of poo PMID:23050238; 5 more
- RPP1: null, heterozygous diploid, competitive growth, YPD, Relative fitness score: 0.977 PMID:15716499
- RPP1A (ribosomal protein P1 RPP1A): null, heterozygous diploid, competitive growth, YPD, Relative fitness score: 0.892 PMID:15716499; null, homozygous diploid, competitive growth, YPD, Relative fitness score: 0.817 PMID:15716499; null, competitive growth, minimal medium, Relative fitness score: 0.79 PMID:18622397; 5 more
- RPP1B: null, heterozygous diploid, competitive growth, YPD, Relative fitness score: 0.941 PMID:15716499; null, homozygous diploid, competitive growth, YPD, Relative fitness score: 0.886 PMID:15716499; null, homozygous diploid, competitive growth, YPD (16 h) PMID:16738548; 5 more
- RPP2A: null, homozygous diploid, competitive growth, YPD, Relative fitness score: 0.917 PMID:15716499; null, homozygous diploid, competitive growth, YPD (16 h) PMID:16738548; null, competitive growth, minimal medium, Relative fitness score: 0.93 PMID:18622397; 3 more
- RPP2B: null, heterozygous diploid, competitive growth, YPD, Relative fitness score: 0.936 PMID:15716499; null, homozygous diploid, competitive growth, YPD, Relative fitness score: 0.861 PMID:15716499; null, competitive growth, minimal medium, Relative fitness score: 0.722 PMID:18622397; 6 more
- RPR2: reduction of function, competitive growth, minimal medium, Relative fitness score: 0.998 PMID:18622397
- RPS0A: null, heterozygous diploid, competitive growth, YPD, Relative fitness score: 0.969 PMID:15716499; null, homozygous diploid, competitive growth, YPD, Relative fitness score: 0.868 PMID:15716499; null, homozygous diploid, competitive growth, YPD (16 h) PMID:16738548; 5 more
